Phenotype: Macrocephaly
Organism: Homo sapiens
Source: Human Phenotype Ontology gene annotations (part 2 of 2)
Occipitofrontal (head) circumference greater than 97th centile compared to appropriate, age matched, sex-matched normal standards. Alternatively, a apparently increased size of the cranium.
Identifier: HP:0000256
Synonyms: Increased size of cranium; Increased size of skull; Large head; Large head circumference; Macrocephalus; Macrocrania
Parent terms: is a Increased head circumference
Child terms with annotated genes: Progressive macrocephaly (6); Relative macrocephaly (76); Macrocephaly at birth (11); Postnatal macrocephaly (10)

Genes with this phenotype in their diseases, continued:
- MECP2: intellectual developmental disorder, X-linked, syndromic, Lubs type (OMIM:300260, 1/7)
- MED12: FG syndrome type 1 (ORPHA:93932, frequent); Lujan-Fryns syndrome (ORPHA:776, very frequent); intellectual developmental disorder, X-linked, syndromic, Lujan-Fryns type (OMIM:309520)
- MEGF8: Carpenter syndrome (ORPHA:65759, very frequent)
- MESP2: Autosomal recessive spondylocostal dysostosis (ORPHA:2311, occasional)
- MGAT2: MGAT2-congenital disorder of glycosylation (OMIM:212066)
- MITF: coloboma, osteopetrosis, microphthalmia, macrocephaly, albinism, and deafness (OMIM:617306, 2/2)
- MLC1: megalencephalic leukoencephalopathy with subcortical cysts 1 (OMIM:604004, 1/1)
- MOCS1: sulfite oxidase deficiency due to molybdenum cofactor deficiency type A (OMIM:252150)
- MOCS2: sulfite oxidase deficiency due to molybdenum cofactor deficiency type B1 (OMIM:252160)
- MPDZ: hydrocephalus, nonsyndromic, autosomal recessive 2 (OMIM:615219, 2/4)
- MSL2: Karayol-Borroto-Haghshenas neurodevelopmental syndrome (OMIM:620985, 1/16)
- MSX2: parietal foramina with cleidocranial dysplasia (OMIM:168550); parietal foramina 1 (OMIM:168500, 1/10)
- MTM1: X-linked myotubular myopathy (OMIM:310400)
- MTOR: Macrocephaly-intellectual disability-neurodevelopmental disorder-small thorax syndrome (ORPHA:457485, very frequent); Hemimegalencephaly (ORPHA:99802, occasional); macrocephaly-intellectual disability-neurodevelopmental disorder-small thorax syndrome (OMIM:616638, 4/4)
- MYH8: trismus-pseudocamptodactyly syndrome (OMIM:158300, occasional)
- MYMK: Carey-Fineman-Ziter syndrome 1 (OMIM:254940)
- MYT1L: MYT1L-related developmental delay-intellectual disability-obesity syndrome (ORPHA:647799, very rare)
- NAA60: basal ganglia calcification, idiopathic, 9, autosomal recessive (OMIM:620786, 3/10)
- NALCN: Congenital limbs-face contractures-hypotonia-developmental delay syndrome (ORPHA:562528, very rare)
- NDUFAF3: mitochondrial complex I deficiency, nuclear type 18 (OMIM:618240, 1/5)
- NDUFV1: mitochondrial complex I deficiency, nuclear type 4 (OMIM:618225, 1/2)
- NEU1: Congenital sialidosis type 2 (ORPHA:93400, very rare)
- NF1: Neurofibromatosis type 1 due to NF1 mutation or intragenic deletion (ORPHA:363700, frequent); neurofibromatosis-Noonan syndrome (OMIM:601321, 14/22); neurofibromatosis type 1 (OMIM:162200, 48/128)
- NFIA: brain malformations with or without urinary tract defects (OMIM:613735, 1/1); 1p31p32 microdeletion syndrome (ORPHA:401986, frequent)
- NFIB: macrocephaly, acquired, with impaired intellectual development (OMIM:618286, 13/16)
- NFIX: Malan overgrowth syndrome (ORPHA:420179, frequent); Malan overgrowth syndrome (OMIM:614753, 3/3)
- NKX2-5: Deletion 5q35 syndrome (ORPHA:1627, frequent)
- NKX3-2: spondylo-megaepiphyseal-metaphyseal dysplasia (OMIM:613330)
- NLRP3: Muckle-Wells syndrome (ORPHA:575, occasional); CINCA syndrome (ORPHA:1451, frequent)
- NODAL: Midline interhemispheric variant of holoprosencephaly (ORPHA:93926, occasional); Lobar holoprosencephaly (ORPHA:93924, occasional); Alobar holoprosencephaly (ORPHA:93925, occasional); 1 more
- NONO: intellectual developmental disorder, X-linked, syndromic 34 (OMIM:300967, 1/1)
- NOTCH2: Hajdu-Cheney syndrome (ORPHA:955, frequent)
- NOTCH3 (notch receptor 3): autosomal recessive cerebral arteriopathy with subcortical infarcts and leukoencephalopathy 1 (OMIM:621295, 1/16)
- NRAS: Noonan syndrome 6 (OMIM:613224, 5/13)
- NSD1: Deletion 5q35 syndrome (ORPHA:1627, frequent); Sotos syndrome (ORPHA:821, occasional); Sotos syndrome (OMIM:117550, 10/13); 1 more
- NXN: Autosomal recessive Robinow syndrome (ORPHA:1507, frequent)
- ODC1: neurodevelopmental disorder with alopecia and brain abnormalities (OMIM:619075, 1/1); Global developmental delay-alopecia-macrocephaly-facial dysmorphism-structural brain anomalies syndrome (ORPHA:544488, frequent)
- OFD1: Joubert syndrome 10 (OMIM:300804, 1/9); Simpson-Golabi-Behmel syndrome type 2 (OMIM:300209, 1/3)
- OPHN1: intellectual developmental disorder, X-linked, syndromic, Billuart type (OMIM:300486, 3/5)
- OSTM1: Autosomal recessive malignant osteopetrosis (ORPHA:667, very frequent)
- OTUD5: multiple congenital anomalies-neurodevelopmental syndrome, X-linked (OMIM:301056, 1/10)
- PCGF2: turnpenny-fry syndrome (OMIM:618371, 1/2)
- PDGFRB: acroosteolysis-keloid-like lesions-premature aging syndrome (OMIM:601812, 1/4)
- PDSS1: deafness-encephaloneuropathy-obesity-valvulopathy syndrome (OMIM:614651, 2/2)
- PEX1: peroxisome biogenesis disorder 1A (Zellweger) (OMIM:214100); Neonatal adrenoleukodystrophy (ORPHA:44, frequent); Zellweger syndrome (ORPHA:912, frequent)
- PEX10: Neonatal adrenoleukodystrophy (ORPHA:44, frequent); Zellweger syndrome (ORPHA:912, frequent)
- PEX11B: Neonatal adrenoleukodystrophy (ORPHA:44, frequent); Zellweger syndrome (ORPHA:912, frequent)
- PEX12: Neonatal adrenoleukodystrophy (ORPHA:44, frequent); Zellweger syndrome (ORPHA:912, frequent)
- PEX13: Neonatal adrenoleukodystrophy (ORPHA:44, frequent); Zellweger syndrome (ORPHA:912, frequent)
- PEX14 (peroxisomal biogenesis factor 14): Neonatal adrenoleukodystrophy (ORPHA:44, frequent); Zellweger syndrome (ORPHA:912, frequent)
- PEX16: Neonatal adrenoleukodystrophy (ORPHA:44, frequent); Zellweger syndrome (ORPHA:912, frequent)
- PEX19: Neonatal adrenoleukodystrophy (ORPHA:44, frequent); Zellweger syndrome (ORPHA:912, frequent)
- PEX2: Neonatal adrenoleukodystrophy (ORPHA:44, frequent); Zellweger syndrome (ORPHA:912, frequent)
- PEX26: Neonatal adrenoleukodystrophy (ORPHA:44, frequent); Zellweger syndrome (ORPHA:912, frequent)
- PEX3: Neonatal adrenoleukodystrophy (ORPHA:44, frequent); Zellweger syndrome (ORPHA:912, frequent)
- PEX5: Neonatal adrenoleukodystrophy (ORPHA:44, frequent); Zellweger syndrome (ORPHA:912, frequent)
- PEX6: peroxisome biogenesis disorder 4B (OMIM:614863); Neonatal adrenoleukodystrophy (ORPHA:44, frequent); Zellweger syndrome (ORPHA:912, frequent)
- PHF21A: intellectual developmental disorder with behavioral abnormalities and craniofacial dysmorphism with or without seizures (OMIM:618725, 2/7)
- PHF6: Borjeson-Forssman-Lehmann syndrome (ORPHA:127, occasional)
- PIBF1: Joubert syndrome 33 (OMIM:617767, 1/6)
- PIGA: multiple congenital anomalies-hypotonia-seizures syndrome 2 (OMIM:300868)
- PIGN: multiple congenital anomalies-hypotonia-seizures syndrome 1 (OMIM:614080, frequent)
- PIGT: multiple congenital anomalies-hypotonia-seizures syndrome 3 (OMIM:615398)
- PIK3CA: Capillary-lymphatic-venous malformation with segmental distribution (ORPHA:90308, occasional); Hemimegalencephaly (ORPHA:99802, occasional); Megalencephaly-capillary malformation-polymicrogyria syndrome (ORPHA:60040, very frequent)
- PIK3R2: Megalencephaly-polymicrogyria-postaxial polydactyly-hydrocephalus syndrome (ORPHA:83473, very frequent); megalencephaly-polymicrogyria-polydactyly-hydrocephalus syndrome 1 (OMIM:603387)
- PITX1: Brachydactyly-elbow wrist dysplasia syndrome (ORPHA:1275, very frequent)
- PKDCC: rhizomelic limb shortening with dysmorphic features (OMIM:618821, 1/2)
- PLCB4: Auriculocondylar syndrome (ORPHA:137888, occasional); auriculocondylar syndrome 2 (OMIM:614669, 3/12)
- PLCH1: Alobar holoprosencephaly (ORPHA:93925, occasional); holoprosencephaly 14 (OMIM:619895, 1/4)
- PLEC: epidermolysis bullosa simplex 5C, with pyloric atresia (OMIM:612138, 3/3)
- PLG (plasminogen): hypoplasminogenemia (OMIM:217090, 2/2)
- POC1A: short stature-onychodysplasia-facial dysmorphism-hypotrichosis syndrome (OMIM:614813)
- POLR3A: Wiedemann-Rautenstrauch syndrome (OMIM:264090)
- POMGNT1: Walker-Warburg syndrome (ORPHA:899, frequent)
- POMGNT2: Walker-Warburg syndrome (ORPHA:899, frequent)
- POMK: Walker-Warburg syndrome (ORPHA:899, frequent)
- POMT1: Walker-Warburg syndrome (ORPHA:899, frequent)
- POMT2: Walker-Warburg syndrome (ORPHA:899, frequent)
- POR: Antley-Bixler syndrome with genital anomalies and disordered steroidogenesis (OMIM:201750, 1/3)
- POU4F1: Non-progressive cerebellar ataxia with intellectual disability (ORPHA:314647, very rare)
- PPFIA3 (PPFI scaffold protein A3): PPFIA3-related neurodevelopmental disorder (OMIM:621122, 2/5)
- PPP1CB: Noonan syndrome-like disorder with loose anagen hair 2 (OMIM:617506, 4/4)
- PPP1R12A: genitourinary and/or brain malformation syndrome (OMIM:618820, 1/12)
- PPP2CA: Houge-Janssens syndrome 3 (OMIM:618354, 2/16)
- PPP2R5C: Houge-Janssens syndrome 4 (OMIM:621185, 2/2)
- PPP2R5D: Houge-Janssens syndrome 1 (OMIM:616355, 1/4); Houge-Janssens syndrome type 1 (ORPHA:457279, very frequent)
- PTCH1: Midline interhemispheric variant of holoprosencephaly (ORPHA:93926, occasional); Lobar holoprosencephaly (ORPHA:93924, occasional); Alobar holoprosencephaly (ORPHA:93925, occasional); 5 more
- PTCH2 (patched 2): Gorlin syndrome (ORPHA:377, frequent)
- PTDSS1: Lenz-Majewski hyperostotic dysplasia (ORPHA:2658, very frequent)
- PTEN (phosphatase and tensin homolog): Macrocephaly-intellectual disability-autism syndrome (ORPHA:210548, very frequent); Proteus-like syndrome (ORPHA:2969, frequent); Bannayan-Riley-Ruvalcaba syndrome (ORPHA:109, very frequent); 4 more
- PTH1R (parathyroid hormone 1 receptor): metaphyseal chondrodysplasia, Jansen type (OMIM:156400, 2/6)
- PTHLH: Brachydactyly type E (ORPHA:93387, occasional)
- PTPN11: LEOPARD syndrome 1 (OMIM:151100, 7/9)
- RAB23: Carpenter syndrome (ORPHA:65759, very frequent)
- RAB34: orofaciodigital syndrome 20 (OMIM:620718, 1/4)
- RAB39B: early-onset parkinsonism-intellectual disability syndrome (OMIM:311510); Early-onset parkinsonism-intellectual disability syndrome (ORPHA:2379, very frequent); intellectual developmental disorder, X-linked 72 (OMIM:300271, 6/9)
- RAC1 (Rac family small GTPase 1): intellectual developmental disorder, autosomal dominant 48 (OMIM:617751, 2/7); Microcephaly-corpus callosum and cerebellar vermis hypoplasia-facial dysmorphism-intellectual disability syndrome (ORPHA:500159, occasional)
- RAF1 (Raf-1 proto-oncogene, serine/threonine kinase): Noonan syndrome 5 (OMIM:611553, 17/23)
- RERE: neurodevelopmental disorder with or without anomalies of the brain, eye, or heart (OMIM:616975, 2/9)
- RFX7: intellectual developmental disorder, autosomal dominant 71, with behavioral abnormalities (OMIM:620330, 3/11)
- RIN2: RIN2 syndrome (OMIM:613075, 1/1)
- RIPPLY2: Autosomal recessive spondylocostal dysostosis (ORPHA:2311, occasional)
- RNF125: Tenorio syndrome (OMIM:616260, 6/6)
- RNF135: Overgrowth-macrocephaly-facial dysmorphism syndrome (ORPHA:137634, very frequent)
- RNU5B-1: neurodevelopmental disorder with seizures and joint laxity (OMIM:621302, 3/11)
- ROBO3: gaze palsy, familial horizontal, with progressive scoliosis 1 (OMIM:607313, 1/2)
- ROR2: Autosomal recessive Robinow syndrome (ORPHA:1507, frequent); autosomal recessive Robinow syndrome (OMIM:268310)
- RPGRIP1L: Joubert syndrome with hepatic defect (ORPHA:1454, occasional)
- RRAGC: Long-Olsen-Distelmaier syndrome (OMIM:620609, 1/1)
- RUNX2: Cleidocranial dysplasia (ORPHA:1452, occasional)
- RXYLT1: Walker-Warburg syndrome (ORPHA:899, frequent)
- SATB2: SATB2-associated syndrome due to a chromosomal rearrangement (ORPHA:251028, occasional)
- SEC23A: craniolenticulosutural dysplasia (OMIM:607812)
- SEC23B: Cowden syndrome 7 (OMIM:616858)
- SEC24D: Cole-Carpenter syndrome 2 (OMIM:616294, 4/5)
- SETD1A: neurodevelopmental disorder with speech impairment and dysmorphic facies (OMIM:619056, 3/13)
- SETD2: Luscan-Lumish syndrome (OMIM:616831)
- SH2B1: Proximal 16p11.2 microdeletion syndrome (ORPHA:261197, frequent)
- SHANK3: Phelan-McDermid syndrome (OMIM:606232, 10/32)
- SHH: Midline interhemispheric variant of holoprosencephaly (ORPHA:93926, occasional); Lobar holoprosencephaly (ORPHA:93924, occasional); Alobar holoprosencephaly (ORPHA:93925, occasional); 1 more
- SHOC2: Noonan syndrome-like disorder with loose anagen hair 1 (OMIM:607721, 27/30)
- SHPK: Isolated sedoheptulokinase deficiency (ORPHA:440713, frequent)
- SIM1: 6q16 microdeletion syndrome (ORPHA:171829, frequent)
- SIX2: SIX2-related frontonasal dysplasia (ORPHA:488437, frequent)
- SIX3: Midline interhemispheric variant of holoprosencephaly (ORPHA:93926, occasional); Lobar holoprosencephaly (ORPHA:93924, occasional); Alobar holoprosencephaly (ORPHA:93925, occasional); 1 more
- SLC25A1: D,L-2-hydroxyglutaric aciduria (OMIM:615182, occasional)
- SLC26A2: Diastrophic dysplasia (ORPHA:628, very frequent); Achondrogenesis type 1B (ORPHA:93298, very frequent)
- SLC29A3 (solute carrier family 29 member 3): Dysosteosclerosis (ORPHA:1782, very frequent)
- SLC2A1: Hereditary cryohydrocytosis with reduced stomatin (ORPHA:168577, occasional)
- SLC2A10 (solute carrier family 2 member 10): Arterial tortuosity syndrome (ORPHA:3342, occasional)
- SLC35D1: schneckenbecken dysplasia (OMIM:269250); Schneckenbecken dysplasia (ORPHA:3144, very frequent)
- SLC39A14: hypermanganesemia with dystonia 2 (OMIM:617013, 1/9)
- SMAD4: Myhre syndrome (OMIM:139210, 2/8)
- SMARCB1: Atypical teratoid rhabdoid tumor (ORPHA:99966, frequent)
- SMC1A: Semilobar holoprosencephaly (ORPHA:220386, occasional)
- SMO: congenital hypothalamic hamartoma syndrome (OMIM:241800)
- SMPD1: Niemann-Pick disease type A (OMIM:257200, 2/10)
- SNX10: Autosomal recessive malignant osteopetrosis (ORPHA:667, very frequent); autosomal recessive osteopetrosis 8 (OMIM:615085, 3/8)
- SON: ZTTK syndrome (OMIM:617140, 1/1)
- SOS1: Noonan syndrome 4 (OMIM:610733, 9/15)
- SOST: Craniodiaphyseal dysplasia (ORPHA:1513, very frequent); craniodiaphyseal dysplasia, autosomal dominant (OMIM:122860)
- SOX9: Campomelic dysplasia (ORPHA:140, very frequent); campomelic dysplasia (OMIM:114290, 2/5)
- SP7: Craniodiaphyseal dysplasia (ORPHA:1513, very frequent)
- SPIN4 (spindlin family member 4): Lui-Jee-Baron syndrome (OMIM:301114, 1/1)
- SPINT2: congenital secretory sodium diarrhea 3 (OMIM:270420, occasional)
- SPRED1: Legius syndrome (ORPHA:137605, occasional); Legius syndrome (OMIM:611431, 7/49)
- SPTBN1: developmental delay, impaired speech, and behavioral abnormalities (OMIM:619475, 4/21)
- SPTSSA: spastic paraplegia 90A, autosomal dominant (OMIM:620416, 1/2)
- SRCAP: developmental delay, hypotonia, musculoskeletal defects, and behavioral abnormalities (OMIM:619595, 2/29)
- SRPK3: intellectual developmental disorder, X-linked 114 (OMIM:301134, 1/9)
- SRRM2 (serine/arginine repetitive matrix 2): intellectual developmental disorder, autosomal dominant 72 (OMIM:620439, 2/22)
- STAG2: Alobar holoprosencephaly (ORPHA:93925, occasional); Semilobar holoprosencephaly (ORPHA:220386, occasional)
- STIL: Midline interhemispheric variant of holoprosencephaly (ORPHA:93926, occasional); Lobar holoprosencephaly (ORPHA:93924, occasional); Alobar holoprosencephaly (ORPHA:93925, occasional); 1 more
- STRADA: Polyhydramnios-megalencephaly-symptomatic epilepsy syndrome (ORPHA:500533, very frequent); polyhydramnios, megalencephaly, and symptomatic epilepsy (OMIM:611087, 15/16)
- STT3A: congenital disorder of glycosylation, type Iw, autosomal dominant (OMIM:619714, 3/16)
- STX4: hearing loss, autosomal recessive 123 (OMIM:620745, 1/8)
- SUFU: Gorlin syndrome (ORPHA:377, frequent); basal cell nevus syndrome 2 (OMIM:620343, 2/2); Joubert syndrome 32 (OMIM:617757, 2/4)
- SUMF1: Multiple sulfatase deficiency (ORPHA:585, frequent)
- SUZ12 (SUZ12 polycomb repressive complex 2 subunit): Imagawa-Matsumoto syndrome (OMIM:618786, 8/12); Weaver syndrome (ORPHA:3447, very frequent)
- SYN1: X-linked epilepsy-learning disabilities-behavior disorders syndrome (ORPHA:85294, very frequent); epilepsy, X-linked 1, with variable learning disabilities and behavior disorders (OMIM:300491, occasional)
- TAOK1: developmental delay with or without intellectual impairment or behavioral abnormalities (OMIM:619575, 10/26)
- TBC1D32: Alsahan-Harris syndrome (OMIM:621307, 1/5)
- TBC1D7: macrocephaly/megalencephaly syndrome, autosomal recessive (OMIM:248000, 4/4); Isolated megalencephaly (ORPHA:2477, very frequent)
- TBCK: TBCK-related encephalopathy-severe hypotonia-craniofacial dysmorphism syndrome (ORPHA:488632, occasional); hypotonia, infantile, with psychomotor retardation and characteristic facies 3 (OMIM:616900, 6/17)
- TBL1X: hypothyroidism, congenital, nongoitrous, 8 (OMIM:301033)
- TBX15: pelviscapular dysplasia (OMIM:260660, 2/2); Pelviscapular dysplasia (ORPHA:93333, obligate)
- TBX6 (T-box transcription factor 6): Autosomal recessive spondylocostal dysostosis (ORPHA:2311, occasional); Autosomal dominant spondylocostal dysostosis (ORPHA:1797, occasional)
- TCF20: developmental delay with variable intellectual impairment and behavioral abnormalities (OMIM:618430, 2/2)
- TCIRG1: Autosomal recessive malignant osteopetrosis (ORPHA:667, very frequent); autosomal recessive osteopetrosis 1 (OMIM:259700, 2/6); Dysosteosclerosis (ORPHA:1782, very frequent)
- TCP1 (t-complex 1): intellectual developmental disorder with polymicrogyria and seizures (OMIM:621021, 1/4)
- TET3: Beck-Fahrner syndrome (OMIM:618798, 2/11)
- TFE3: intellectual developmental disorder, X-linked, syndromic, with pigmentary mosaicism and coarse facies (OMIM:301066, 1/2)
- TGIF1: Midline interhemispheric variant of holoprosencephaly (ORPHA:93926, occasional); Lobar holoprosencephaly (ORPHA:93924, occasional); Alobar holoprosencephaly (ORPHA:93925, occasional); 1 more
- THOC2: arthrogryposis multiplex congenita-7, X-linked (OMIM:301127, 1/1)
- TMCO1: craniofacial dysmorphism, skeletal anomalies, and impaired intellectual development 1 (OMIM:213980, 9/10); Cerebrofaciothoracic dysplasia (ORPHA:1394, frequent)
- TMEM216: Joubert syndrome 2 (OMIM:608091)
- TMEM53: craniotubular dysplasia, Ikegawa type (OMIM:619727, 4/10)
- TMEM67: Joubert syndrome with hepatic defect (ORPHA:1454, occasional)
- TMEM94: intellectual developmental disorder with cardiac defects and dysmorphic facies (OMIM:618316)
- TNFRSF11A: Juvenile Paget disease (ORPHA:2801, very frequent); Dysosteosclerosis (ORPHA:1782, very frequent)
- TNFRSF11B: Juvenile Paget disease (ORPHA:2801, very frequent); juvenile Paget disease (OMIM:239000)
- TNFSF11: Autosomal recessive malignant osteopetrosis (ORPHA:667, very frequent)
- TNRC6B: global developmental delay with speech and behavioral abnormalities (OMIM:619243, 2/17)
- TRAF7: cardiac, facial, and digital anomalies with developmental delay (OMIM:618164, 5/42)
- TRIM37: Mulibrey nanism (ORPHA:2576, very frequent)
- TRIO: intellectual developmental disorder, autosomal dominant 63, with macrocephaly (OMIM:618825, 7/9)
- TRIP11: Odontochondrodysplasia 1 (OMIM:184260, 10/10); Achondrogenesis type 1A (ORPHA:93299, very frequent)
- TUBA1A: Tubulinopathy-associated dysgyria (ORPHA:467166, occasional)
- TUBB2B: Tubulinopathy-associated dysgyria (ORPHA:467166, occasional)
- TUBB3: Cortical dysgenesis with pontocerebellar hypoplasia due to TUBB3 mutation (ORPHA:300570, occasional); Tubulinopathy-associated dysgyria (ORPHA:467166, occasional)
- UBE2A: intellectual developmental disorder, X-linked, syndromic, Nascimento type (OMIM:300860, 1/5); X-linked intellectual disability, Nascimento type (ORPHA:163956, frequent)
- UBE3A: 15q11q13 microduplication syndrome (ORPHA:238446, occasional)
- UBR5: neurodevelopmental disorder with speech delay and behavioral abnormalities (OMIM:621372, 2/22)
- UHRF1: ICF syndrome (ORPHA:2268, frequent)
- UPF3B: Lujan-Fryns syndrome (ORPHA:776, very frequent); intellectual developmental disorder, X-linked, syndromic 14 (OMIM:300676, 2/11)
- VPS35L: 3C syndrome (ORPHA:7, frequent)
- WASHC5: 3C syndrome (ORPHA:7, frequent)
- WDR35: cranioectodermal dysplasia 2 (OMIM:613610, 1/2); Short rib-polydactyly syndrome, Verma-Naumoff type (ORPHA:93271, frequent)
- WNT5A: autosomal dominant Robinow syndrome 1 (OMIM:180700); Autosomal dominant Robinow syndrome (ORPHA:3107, frequent)
- YME1L1: optic atrophy 11 (OMIM:617302, 1/4)
- ZBTB20: Primrose syndrome (OMIM:259050, 3/5)
- ZBTB24: ICF syndrome (ORPHA:2268, frequent)
- ZBTB42: lethal congenital contracture syndrome 6 (OMIM:616248, 1/3)
- ZBTB7A: macrocephaly, neurodevelopmental delay, lymphoid hyperplasia, and persistent fetal hemoglobin (OMIM:619769, 12/13)
- ZDHHC9: Lujan-Fryns syndrome (ORPHA:776, very frequent)
- ZFX: intellectual developmental disorder, X-linked, syndromic 37 (OMIM:301118, 2/2)
- ZIC1: Isolated Dandy-Walker malformation (ORPHA:217, very frequent)
- ZIC2: Midline interhemispheric variant of holoprosencephaly (ORPHA:93926, occasional); Lobar holoprosencephaly (ORPHA:93924, occasional); Alobar holoprosencephaly (ORPHA:93925, occasional); 1 more
- ZIC4: Isolated Dandy-Walker malformation (ORPHA:217, very frequent)
- ZNF469: brittle cornea syndrome 1 (OMIM:229200)
- ZSWIM6: neurodevelopmental disorder with movement abnormalities, abnormal gait, and autistic features (OMIM:617865, 1/7)

Genes in whose patients this phenotype was looked for and not seen (6):
- CTNNA2 (catenin alpha 2): cortical dysplasia, complex, with other brain malformations 9 (OMIM:618174, 0/7)
- MARK2 : autosomal dominant intellectual developmental disorder 76 (OMIM:621285, 0/22)
- SLC12A2 (solute carrier family 12 member 2): hearing loss, autosomal dominant 78 (OMIM:619081, 0/8)
- POLR1A : acrofacial dysostosis Cincinnati type (OMIM:616462, 0/13)
- SPTSSA : spastic paraplegia 90B, autosomal recessive (OMIM:620417, 0/1)
- GLI3 : polydactyly, postaxial, type A1 (OMIM:174200, 0/10)

Further genes annotated to more specific terms (51):
ACER3, CILK1, LAMA5, MRAS, THRA, BGN, FH, POP1, XYLT1, LMNA, CEP120, DNM2, OBSL1, USP9X, PLAG1, NDUFS4, LZTR1, PAK1, SPOUT1, ZMPSTE24, BIN1, GFAP, TONSL, USP7, POLE,
HMGA2, RTL1, DLK1, OPLAH, MEG3, GRB10, POLR1A, DPH1, MYF6, RYR1, APC, MARK2, IFT81, RIT1, SERPINH1, DOCK3, IGF2, H19, FGD1, SLC16A2, FOCAD, CUL7, ACAN, MTMR14, SNX14,
ITCH
